Organism: Mus musculus
Source: Gene Ontology annotations
Aspect: cellular component
Evidence codes: IBA biological aspect of ancestor; IDA direct assay; IEA electronic annotation; ISO sequence orthology; ISS sequence or structural similarity

Genes annotated directly (3):
- Aim2 (absent in melanoma 2): part of, IDA PMID:19158679; IDA PMID:27846608; IBA; IEA; 1 more
- Pycard (PYD and CARD domain containing): is active in, ISO | part of, ISS; IEA; ISO
- Casp1 (caspase 1): part of, ISS; IBA; ISO

GO term: AIM2 inflammasome complex
An inflammasome complex that consists of AIM2, ASC, and caspase-1. AIM2 is a member of the HN-200 protein family that appears to be the sensor of cytosolic double-stranded DNA.
Identifier: GO:0097169
Parent terms: is a canonical inflammasome complex
